Relations of Homo sapiens GGT5 in curated interaction databases, through Pathway Commons

GGT5 interacts with MVK (IntAct/BioGRID) [PMID 28514442, 33961781]; POTEI (IntAct/BioGRID) [PMID 28514442, 33961781]; PTPN11 (IntAct) [PMID 10976913]; SLC1A4 (IntAct/BioGRID) [PMID 28514442]; SLC20A2 (IntAct/BioGRID) [PMID 28514442, 33961781]; TEX101 (IntAct/BioGRID) [PMID 30097533].